Organism: Homo sapiens
Source: Alliance of Genome Resources disease annotations
Evidence codes: IAGP association of genotype and phenotype; IEA electronic annotation

Associated genes (1):
- AVP (arginine vasopressin): marker via orthology, IEA based on Avp (Rno) | implicated via orthology, IEA based on Avp (Mmu) | implicated, IAGP PMID:18494865; IAGP

Disease: neurohypophyseal diabetes insipidus
A central diabetes insipidus that is characterized by polyuria and polydipsia due to a deficiency in vasopressin synthesis and that has material basis in heterozygous mutation in the arginine vasopressin gene (AVP) on chromosome 20p13.
Identifier: DOID:12388
Synonyms: CDI; diabetes insipidus cranial type; Diabetes Insipidus, Neurohypophyseal Type; Diabetes Insipidus Primary Central; Diabetes Insipidus Secondary To Vasopressin Deficiency; Neurogenic Diabetes Insipidus
Parent terms: is a autosomal dominant disease; is a central diabetes insipidus; is a pancreas disease
